Organism: Mus musculus
Source: MSigDB 2026.2.Mm, GO biological process

Members (14):
- Kcnma1 (potassium large conductance calcium-activated channel, subfamily M, alpha member 1)
- Trpv1 (transient receptor potential cation channel, subfamily V, member 1)
- Chrna7 (cholinergic receptor, nicotinic, alpha polypeptide 7)
- Ptger1 (prostaglandin E receptor 1 (subtype EP1))
- Scn11a (sodium channel, voltage-gated, type XI, alpha)
- Psap (prosaposin)
- Chrnb2 (cholinergic receptor nicotinic beta 2 subunit)
- Umod (uromodulin)
- Chrna3 (cholinergic receptor, nicotinic, alpha polypeptide 3)
- Chrnb4 (cholinergic receptor, nicotinic, beta polypeptide 4)
- Cacna1c (calcium channel, voltage-dependent, L type, alpha 1C subunit)
- Tacr1 (tachykinin receptor 1)
- Ptger3 (prostaglandin E receptor 3 (subtype EP3))
- Ptger2 (prostaglandin E receptor 2 (subtype EP2))

Gene list: GOBP_MICTURITION
micturition
Exact source: GO:0060073
